Organism: Saccharomyces cerevisiae S288C
Source: Alliance of Genome Resources disease annotations
Evidence codes: IEA electronic annotation

Associated genes (1):
- PTP1 (tyrosine protein phosphatase PTP1): marker via orthology, IEA based on PTPN6 (Hsa)

Disease: anogenital venereal wart
A viral infectious disease that results in infection located in skin of vagina, cervix, uterus, anus, penis, scrotum, mouth, or throat, has material basis in human papillomaviruses (types 6 and 11), which are transmitted by direct contact with the skin during oral, genital, or anal sex with an infected partner. The infection has symptom anogenital warts.
Identifier: DOID:11168
Synonyms: anogenital human papilloma virus infectious disease; anogenital warts; condyloma acuminatum; Condylomata Acuminata; Genital Wart; Genital Warts
Parent terms: is a vaginal disease; is a penile disease; is a anus disease; is a skin papilloma; is a Viral Sexually Transmitted Diseases
